EIF4E K562
Homo sapiens, ENCODE eCLIP, as collected in the RBP Gene Set Collection v1.0

Content: genes whose RNA carries reproducible eCLIP peaks of the protein in the named cell line

Bound RNAs (1627):
AAMDC, AATF, ABCA3, ABCB10, ABCC1, ABHD17A, ABO, ACADVL, ACBD3, ACSL3, ACSL4, ACTB, ACTG1, ACTL6A, ACTN4, ACTR3, ACVR2B, ADAM15, ADAMTSL4, ADARB1, ADD1, ADNP, AFDN, AFG3L2, AGAP1,
AGAP3, AGBL5, AGO2, AGPAT2, AGPAT3, AGRN, AGTRAP, AHCTF1, AHCYL1, AHNAK, AHSA2P, AKAP11, AKIRIN1, AKT1, AKT2, ALDOA, ALDOC, ALKBH5, ALKBH7, AMFR, ANAPC11, ANAPC16, ANAPC5, ANKHD1, ANKHD1-EIF4EBP3,
ANKIB1, ANKLE2, ANKRD11, ANKRD12, ANKRD28, ANKRD9, ANKS6, ANO6, ANP32A, ANXA11, ANXA5, ANXA7, AP1G1, AP2A1, AP2M1, AP2S1, AP3D1, APLP2, APRT, ARAP1, ARCN1, ARF3, ARF5, ARF6, ARFRP1,
ARHGDIA, ARID1A, ARID1B, ARID3A, ARL10, ARL5A, ARL6IP1, ARL6IP4, ARL8B, ARMC10, ARPC1A, ARPC1B, ARPC2, ARPC3, ARPC5, ARPC5L, ARPP19, ARVCF, ASH1L, ATAD2B, ATAD3B, ATF4, ATG16L1, ATIC, ATN1,
ATP13A1, ATP13A3, ATP1A1, ATP2A2, ATP2A3, ATP5F1A, ATP5F1B, ATP5F1C, ATP5F1D, ATP5F1E, ATP5MC2, ATP5MC3, ATP5MG, ATP5MJ, ATP5PF, ATP5PO, ATP6V0B, ATP6V0C, ATP6V0E1, ATP6V1F, ATP6V1G1, ATPAF1, ATXN10, ATXN2, ATXN2L,
AURKAIP1, AVL9, AXIN1, AZIN1, B2M, B4GALT2, BAG4, BAG6, BAHCC1, BAHD1, BAIAP2, BCAP31, BCAT1, BCL2L2-PABPN1, BCL7C, BCOR, BCR, BHLHE40, BID, BIRC5, BIRC6, BLOC1S5-TXNDC5, BLTP2, BLVRB, BMP2K,
BNIP3, BOLA3, BOP1, BRAF, BRD4, BRD7, BRI3, BRI3BP, BSG, BTBD2, BTF3L4, BUB1, BUB3, BZW2, C1GALT1, C1orf174, C1QBP, C22orf39, C2orf68, C8orf82, CA8, CACYBP, CALM2, CALM3, CALR,
CALU, CAMTA1, CANX, CAPN1, CAPN15, CAPN7, CAPNS1, CAPRIN1, CAPZB, CAV2, CBFA2T3, CBFB, CBX1, CBX4, CCDC106, CCDC85B, CCM2, CCNA2, CCNB1, CCNB2, CCNC, CCND3, CCNL2, CCNY, CCT2,
CCT3, CCT4, CCT5, CCT6A, CCT8, CCZ1P1, CD151, CD164, CD2AP, CD55, CD63, CD81, CDC16, CDC20, CDC34, CDC42EP1, CDC45, CDC50A, CDK13, CDK2, CDK4, CDT1, CDV3, CDYL, CENPB,
CEP295, CERS2, CFAP298, CFAP298-TCP10L, CFDP1, CFL1, CGGBP1, CHAF1A, CHASERR, CHCHD1, CHCHD2, CHD1, CHD4, CHD9, CHFR, CHLSN, CHML, CHMP4B, CHP1, CHPF2, CHPT1, CHST2, CHTF8, CIAO1, CIAO2B,
CIC, CISH, CIZ1, CKB, CKS1B, CKS2, CLASP2, CLCN3, CLIC1, CLINT1, CLK2, CLN6, CLNS1A, CLPTM1L, CLTA, CLTB, CLTC, CLUH, CMAS, CMC1, CMC2, CMPK1, CNBP, CNIH1, CNIH4,
CNN2, CNNM3, CNOT6, COL18A1, COMT, COPE, COPS3, CORO1C, COX4I1, COX5A, COX5B, COX6B1, COX6C, COX7A2, COX7C, COX8A, CPED1, CPOX, CPSF4, CREBBP, CREBZF, CREG1, CRKL, CS, CSK,
CSNK1E, CSNK1G2, CSNK2A2, CSNK2B, CTBP1, CTBP2, CTNNB1, CTPS1, CTSB, CTSD, CTSZ, CTTN, CTXN1, CUL1, CXXC5, CYBA, CYC1, CYP51A1, CYRIB, CYTH3, D2HGDH, DAGLB, DAP, DAZAP1, DCAF12,
DCP2, DCTD, DCTN2, DCUN1D5, DCXR, DDB1, DDIT4, DDX17, DDX42, DEAF1, DENND4B, DENND5A, DERPC, DESI2, DGAT1, DGCR2, DGCR6L, DGCR8, DGKZ, DHCR7, DHFR, DHRS13, DHRSX, DIAPH1, DKC1,
DLG1, DLG5, DLK1, DMWD, DNAAF5, DNAJA1, DNAJC19, DNAJC21, DNAJC6, DNAJC9, DNM2, DNPH1, DPP7, DR1, DUS1L, DUT, DVL1, DVL3, DYNC1H1, DYNLL1, DYNLL2, E2F4, ECHS1, ECI1, EDC4,
EEF1D, EEF2, EFHC1, EGFL7, EGLN1, EIF1AX, EIF1B, EIF2AK1, EIF2AK4, EIF2S2, EIF3A, EIF3B, EIF3I, EIF3J, EIF4EBP1, EIF4G1, EIF5, EIF5A, EIF5B, ELAVL1, ELF2, ELF4, ELK4, ELOC, ELOVL5,
EMC7, EME2, EMP3, ENO1, ENTR1, EPHB4, EPRS1, ERF, ERO1A, ESYT2, ETFA, ETFB, EXO1, EXOSC6, EZH2, EZR, FAAP20, FADS3, FAF1, FAM117A, FAM168B, FAM193B, FAM20B, FAM50A, FAM53C,
FAM89A, FAM89B, FANCA, FARSA, FASN, FASTK, FASTKD4, FAU, FBH1, FBL, FBRS, FBRSL1, FBXL6, FBXO30, FBXW11, FBXW5, FDFT1, FECH, FGFR3, FH, FHL3, FIP1L1, FKBP1A, FKBP5, FKBP8,
FLCN, FLNA, FLOT1, FLOT2, FLVCR1, FLYWCH1, FMC1-LUC7L2, FOSL1, FOXK1, FOXK2, FOXP4, FSCN1, FTH1, FUBP3, FUCA2, FXYD5, FYTTD1, G3BP2, GAB2, GABARAP, GABARAPL2, GABBR1, GABRG3, GADD45A, GADD45GIP1,
GAL, GALNT10, GALNT2, GAPDH, GATA2, GATA2-AS1, GATAD2A, GBA2, GBGT1, GCNT1, GDE1, GDI1, GDI2, GET4, GGA2, GHITM, GIT1, GLB1, GLRX3, GLRX5, GLUL, GMPR, GMPS, GNA11, GNA12,
GNA13, GNAI2, GNAQ, GNAS, GNB1, GNB2, GNPNAT1, GOLGA3, GOLGA4, GORASP2, GP1BB, GPAA1, GPCPD1, GPI, GPX4, GRAMD4, GRB10, GRB2, GRINA, GRK2, GRK6, GRSF1, GSE1, GSK3A, GSPT1,
GSR, GSTO1, GSTP1, GTF2A2, GTF3A, GTF3C4, GUK1, GUSB, GXYLT2, GYPC, H1-10, H2AC11, H2AC25, H2AZ1, H2AZ2, H2BC7, H3-3A, H3C2, H4C1, H4C11, H4C3, HAPSTR1, HBE1, HBG2, HDAC1,
HDAC2, HDAC3, HDDC2, HDGF, HDLBP, HECTD4, HEXB, HFM1, HGS, HIGD1A, HIGD2A, HINT1, HIPK1, HIRA, HK1, HMGA1, HMGB2, HMGCS1, HMGN1, HMGN4, HNRNPA0, HNRNPAB, HNRNPC, HNRNPH3, HNRNPK,
HNRNPL, HNRNPLL, HNRNPU, HNRNPUL1, HNRNPUL2, HNRNPUL2-BSCL2, HOOK2, HOOK3, HOXB7, HOXB9, HP1BP3, HPCAL1, HPRT1, HS2ST1, HSP90AA1, HSP90AB1, HSPA1A, HSPA1B, HSPA4, HSPA8, HSPA9, HSPD1, HSPG2, IARS2, ICAM5,
IDH2, IFT25, IGF2BP2, IGFBP4, ILF3, IMMP2L, IMPDH2, INAFM2, INPP4A, INPPL1, INSIG1, IPO7, IPO9, IRAK1, IRF2BP2, ITFG1, ITPKA, IVNS1ABP, JPT1, JPT2, JUND, KAT2B, KAT8, KCNH2, KCTD15,
KCTD20, KCTD5, KCTD9, KDELR1, KDELR2, KDM1A, KDM3B, KDM4B, KHDRBS1, KHSRP, KIAA1958, KIAA2013, KIF18B, KIF2A, KLC1, KLF16, KLHDC10, KLHL17, KLHL22, KMT2B, KMT2C, KMT5A, KPNA4, KPNB1, KRT10,
KSR1, KTN1, KXD1, LAMP2, LAMTOR1, LAMTOR5, LAPTM4B, LARP1, LASP1, LBR, LDHA, LDHB, LEPR, LEPROT, LGALS1, LINC00534, LINC01118, LINC02228, LINC02476, LINC02980, LMAN2, LMBR1, LMNB2, LNPK, LONP1,
LPIN2, LRBA, LRCH4, LRP10, LRPPRC, LRRC42, LRRC59, LSM12, LSM14A, LSM2, LSM4, LSR, LTAP1, LUC7L2, LY6E, LYL1, LYN, LYPLA1, LZTS2, MAD2L2, MAFK, MALSU1, MAN1A1, MAN2A2, MAP1LC3B,
MAP2K2, MAP3K4, MAP4, MAP4K4, MAP7D1, MAPK1, MAPK12, MAPK1IP1L, MAPK3, MAPK9, MAPKAPK2, MAPKAPK5, MARCHF6, MARCHF7, MARCKSL1, MARK2, MAST1, MAT2A, MATR3, MAZ, MBD2, MBD3, MBOAT2, MBOAT7, MCL1,
MCM4, MDH2, MDK, MDM2, MED13L, MED15, MEIOB, MELTF-AS1, METRN, METRNL, METTL5, MFAP3, MFF, MFSD12, MGAT3, MGRN1, MICALL2, MICOS13, MIDN, MIF, MIMS2, MIR17HG, MIR23AHG, MIR320A, MIR3615,
MIR3917, MIR451A, MIR611, MIR7846, MKI67, MKNK2, MLF2, MLLT1, MOB1A, MORF4L1, MOSMO, MPC2, MPG, MPP1, MPZL1, MRPL14, MRPL16, MRPL21, MRPL34, MRPL37, MRPL4, MRPL41, MRPL52, MRPS16, MRPS24,
MRPS34, MRPS35, MRPS6, MSH2, MSH6, MSI2, MSL1, MT1X, MT2A, MTA1, MTA2, MTCH1, MTCH2, MTCL1, MTCL2, MTDH, MTG2, MTHFD1L, MTHFD2, MTPN, MTSS2, MTX2, MYBL2, MYC, MYL12A,
MYL12B, MYLIP, MYO1D, MYO9B, MZT2A, MZT2B, N4BP1, NAA15, NAA50, NABP2, NACA, NADK, NAE1, NAP1L4, NAPA, NAXE, NCK2, NCKAP1, NCLN, NCOR2, NDUFA11, NDUFA6, NDUFAB1, NDUFB1, NDUFB10,
NDUFB11, NDUFB2, NDUFB5, NDUFB7, NDUFB9, NDUFC1, NDUFS3, NDUFS7, NDUFV2, NEAT1, NEDD4L, NEK7, NELFB, NENF, NEU1, NEURL4, NFATC2IP, NFATC3, NFE2L1, NFE2L2, NGLY1, NHERF1, NHP2, NHSL3, NIBAN2,
NICOL1, NIPA1, NIPA2, NLK, NME1, NME1-NME2, NME4, NMU, NOC2L, NOL4L, NOL7, NOLC1, NONO, NOP56, NOP58, NORAD, NPLOC4, NPM1, NR2F6, NR6A1, NRARP, NRDC, NSD2, NSD3, NSMF,
NSUN2, NT5DC2, NUCLEOLIN, NUDCD2, NUDT3, NUDT4, NUP153, NUP210, NUP214, NUP98, NUS1, NUTF2, OAZ1, ODC1, OGFOD3, OLA1, OPA1, OPLAH, OPN3, OR51B5, OSBPL8, OSBPL9, OST4, OXSR1, PA2G4,
PABPC1, PABPC4, PABPN1, PAICS, PAIP1, PAIP2, PAK2, PANK3, PAQR8, PARK7, PARL, PARP1, PAXIP1, PAXIP1-DT, PBX2, PCBD1, PCBP1, PCBP2, PCMT1, PCSK6, PDAP1, PDCD2, PDCD5, PDCD6, PDCD6-AHRR,
PDE3A, PDE8A, PDHA1, PDIA3, PDIA6, PDK1, PDLIM1, PDS5A, PDXK, PEBP1, PELP1, PFKL, PFKP, PFN1, PGAM5, PGAP6, PGD, PGGHG, PGK1, PGP, PGRMC2, PHF10, PI4KA, PICALM, PID1,
PIEZO1, PIGY, PIK3CB, PIM1, PIM2, PIM3, PIP4K2A, PIP5K1C, PITHD1, PITX1, PKN1, PKN3, PKNOX1, PKP4, PLA2G12A, PLEC, PLEKHM2, PLK1, PLOD1, PLXNA3, PMS1, PNPLA2, POFUT1, POGK, POLD1,
POLD2, POLDIP2, POLG, POLR2H, POLR2J, POLR2L, POLR3K, POM121, POP7, PPA1, PPDPF, PPFIA1, PPIA, PPM1A, PPP1CB, PPP1CC, PPP1R12C, PPP1R14A, PPP1R14B, PPP1R26, PPP2CB, PPP2R5C, PPP3R1, PPP4C, PPP4R2,
PPP6C, PRDX2, PRDX4, PRDX5, PRDX6, PRKAB1, PRKAR2B, PRKCA, PRKCB, PRKDC, PRKRA, PRKRIP1, PRMT5, PROS1, PROSER2-AS1, PRPF19, PRRC2A, PRRC2B, PRSS21, PSAP, PSMA5, PSMA6, PSMA7, PSMB2, PSMD13,
PSMD2, PSMD3, PSMD7, PSMD8, PSME4, PSMG1, PSMG3, PSMG4, PTBP1, PTDSS2, PTGES2, PTGES3, PTMA, PTMS, PTOV1, PTP4A1, PTP4A2, PTP4A3, PTPMT1, PTPN11, PTPN12, PTPRS, PTTG1, PUM1, PUM2,
PUS1, PXMP2, PYCR1, PYCR2, PYURF, QKI, QPRT, QSER1, R3HDM4, RAB10, RAB12, RAB14, RAB31, RAB40C, RAB4A, RAB5IF, RAB7A, RABGGTB, RABL6, RAC1, RACK1, RAD1, RAD23A, RAD23B, RAI1,
RALBP1, RALY, RAN, RANBP1, RANBP9, RANGAP1, RAP1B, RAP2B, RAPGEF1, RBBP6, RBFA, RBM38, RBMX, RC3H2, RCL1, RCN2, RECQL4, REEP6, REPIN1, RER1, REV1, REXO1, REXO2, RFC2, RFK,
RHBDD2, RHEB, RHOA, RHOBTB3, RILP, RIMKLB, RMND5B, RNA5SP370, RNA5SP481, RNASEK, RNASEK-C17orf49, RNASET2, RNF10, RNF126, RNF166, RNF187, RNF213, RNF24, RNF32-DT, RNF7, RNPEP, RO60, ROCK2, RPL11, RPL12,
RPL13, RPL13A, RPL14, RPL15, RPL17, RPL17-C18orf32, RPL18, RPL19, RPL22, RPL23A, RPL24, RPL27A, RPL28, RPL29, RPL3, RPL30, RPL32, RPL34, RPL35, RPL35A, RPL36, RPL37, RPL38, RPL39, RPL5,
RPL8, RPLP0, RPLP2, RPN2, RPS10-NUDT3, RPS12, RPS13, RPS15A, RPS16, RPS18, RPS19, RPS2, RPS20, RPS21, RPS23, RPS24, RPS25, RPS27A, RPS27L, RPS3A, RPS5, RPS6, RPS6KA3, RPS8, RPS9,
RREB1, RRM2, RRP1, RSKR, RTN4, RTRAF, RYR2, S100A11, SACK1A, SACK1D, SACK1H, SACM1L, SAE1, SAMD1, SAMD4B, SAPCD2, SARAF, SBDS, SCAP, SCARB1, SCARNA2, SCARNA6, SCARNA7, SCARNA9, SCD,
SDC3, SDF2L1, SDF4, SDHA, SEC31A, SEC61B, SEC61G, SEL1L3, SELENOF, SELENOH, SELENOO, SEMA4C, SEMA7A, SENP3, SENP5, SEPTIN2, SEPTIN5, SEPTIN8, SESN3, SET, SETD1A, SETD3, SETD5, SF1, SF3B3,
SFT2D1, SGMS1, SH3BGRL3, SH3GL1, SH3GLB2, SIPA1, SIRT1, SKI, SKP1, SLC12A4, SLC15A4, SLC1A5, SLC20A1, SLC25A1, SLC25A10, SLC25A23, SLC25A3, SLC25A37, SLC25A39, SLC25A42, SLC25A5, SLC2A1, SLC2A4RG, SLC39A3, SLC48A1,
SLC4A2, SLC52A2, SLC5A3, SLC6A8, SLC7A5, SLCO5A1, SLK, SMAP2, SMARCA4, SMARCA5, SMARCB1, SMARCC1, SMARCD2, SMC1A, SMC3, SMC6, SMCHD1, SMDT1, SMG1, SMIM15, SNAP29, SNF8, SNHG12, SNHG19, SNHG22,
SNHG26, SNHG32, SNHG4, SNHG5, SNORA74A, SNORD111, SNORD11B, SNORD14A, SNORD14B, SNORD14C, SNORD14D, SNORD14E, SNORD20, SNORD33, SNORD42A, SNORD45A, SNORD57, SNORD60, SNORD70, SNORD70B, SNORD71, SNORD83A, SNORD83B, SNORD90, SNORD91A,
SNORD91B, SNORD93, SNORD99, SNRNP25, SNRPA1, SNRPB, SNRPF, SNTA1, SNX3, SNX9, SOCS5, SOD1, SOD2, SORD, SORT1, SOS1, SP3, SPC24, SPCS3, SPEN, SPG21, SPN, SPPL3, SPTB, SPTBN2,
SQLE, SQSTM1, SREBF2, SRGN, SRI, SRM, SRP14, SRP9, SRRM2, SRSF1, SRSF4, SRSF7, SRSF9, SSB, SSBP3, SSBP4, SSR3, SSR4, SSU72, SSX2IP, ST13, ST3GAL2, ST6GAL1, STARD10, STARD7,
STAT3, STAT5B, STIM1, STK11, STK25, STK40, STMN1, STMP1, STOML2, STRAP, STRBP, STRN4, STUB1, STX3, SUB1, SUCLG1, SUGP2, SUMO2, SUMO3, SUN1, SUN2, SUPT16H, SUPT4H1, SURF1, SURF4,
SUSD1, SUZ12, SYNGR2, SYNGR3, SYPL1, SYVN1, TAB2, TADA2B, TAF10, TAF15, TAF4, TAGLN2, TALDO1, TANGO2, TAOK1, TAPBP, TARDBP, TASOR2, TATDN2, TAX1BP1, TBL1X, TBL1XR1, TBX1, TCEA1, TCF3,
TCP1, TENT4B, TEX10, TEX22, TEX261, TFDP1, TFRC, TGFB1, TGFBR1, TGIF2-RAB5IF, THAP9-AS1, THOP1, THRAP3, THUMPD3-AS1, TIAL1, TIMM23B, TIMM23B-AGAP6, TIMM50, TK1, TKT, TLCD4, TLE5, TLN1, TM9SF3, TMBIM6,
TMC6, TMED2, TMED9, TMEM123, TMEM14B, TMEM14C, TMEM160, TMEM165, TMEM181, TMEM183A, TMEM219, TMEM248, TMEM258, TMEM259, TMEM276-ZFTRAF1, TMEM38B, TMEM74B, TMEM9, TMOD1, TMPO, TMPPE, TMSB4X, TMUB1, TMX2, TNFRSF1B,
TNIP1, TNK2, TNNT1, TNRC6A, TOMM20, TOMM40, TOMM6, TOMM7, TOMM70, TOP1MT, TOP6BL, TP53BP2, TPCN1, TPGS2, TPM4, TPST2, TPT1, TPTEP1, TPTEP2-CSNK1E, TRA2A, TRA2B, TRAF2, TRAF4, TRAF7, TRAP1,
TRAPPC10, TRAPPC3, TRIM24, TRIM27, TRIM28, TRIM33, TRIM52-AS1, TRIP10, TRIP12, TRIR, TRMT112, TRRAP, TSG101, TSPAN14, TSPAN3, TSR1, TTC3, TTC7B, TTL, TTLL12, TUBA1B, TUBA1C, TUBB, TUBB2A, TUBB4B,
TUFM, TUG1, TUSC3, TXNDC5, TXNL4A, TXNRD2, UBA1, UBA2, UBA52, UBAC1, UBALD2, UBB, UBE2A, UBE2D2, UBE2D3, UBE2I, UBE2J2, UBE2M, UBE2Q1, UBE2R2, UBE2S, UBE3C, UBL5, UBP1, UBQLN1,
UBQLN4, UBR5, UBTF, UBXN1, UFD1, UGCG, UGP2, UHMK1, UHRF1, UNC13D, UNC50, UNKL, UPF1, UQCR11, UQCRC1, UQCRQ, URGCP-MRPS24, USP10, USP12, USP22, USP47, USP48, VAPA, VAPB, VARS1,
VAT1, VDAC1, VDAC2, VEGFA, VEGFB, VHL, VKORC1L1, VMA21, WAC, WASF2, WDR1, WDR26, WDR4, WDR59, WDTC1, WEE1, WIZ, WRNIP1, WSB2, XPO1, XPO5, XPO6, XPOT, XRCC6, YARS1,
YDJC, YES1, YOD1, YRDC, YTHDF1, YTHDF2, YWHAB, YWHAH, YWHAZ, YY1-DT, YY1AP1, ZBED1, ZBTB34, ZBTB35, ZBTB7A, ZBTB7B, ZC3H15, ZC3H7A, ZCCHC24, ZDHHC12, ZDHHC14, ZDHHC3, ZDHHC8, ZFP36L2, ZFP91,
ZFP91-CNTF, ZFPM1, ZFTRAF1, ZHX1, ZMIZ2, ZMYND19, ZNF12, ZNF276, ZNF316, ZNF580, ZNF581, ZNF595, ZNF598, ZNF609, ZNF639, ZNF706, ZNF740, ZNF768, ZNF770, ZNF775, ZNF787, ZNF800, ZNF865, ZNRD2, ZNRF1,
ZYG11B, ZYX
